Cholangitis
Homo sapiens, Harmonizome dataset CTD Gene-Disease Associations

A bile duct disease that is an inflammation of the bile duct. (Human Disease Ontology, DOID_9446)

Link: http://ctdbase.org/detail.go?type=disease&acc=MESH:D002761
Set type: disease
Association: gene-disease associations by manual literature curation
Measurement: association by literature curation

Genes (111):
ABCB4 CA2 TNF ABCC3 NR3C1 VCAM1 ABCC2 ICAM1 ABCB1 GCLC GCLM IL1B CXCL2 IL6 CYP1A1 NQO1 TGFB1 RELA ABCB11 UGT1A1 VEGFA ABCC4 UGT2B17 SLC22A1 CXCL8
FAS IL1A DDIT3 GSTA2 CAT CYP2C9 ATF4 PARP1 BAX NFKB1 PKLR TIMP1 IL10 GSTP1 FOS GSTT1 RB1 PTGS2 GSS PCNA TAGLN SLCO1B3 NR0B2 EDN1 CXCL10
TNFSF11 TP53 HMOX1 EGF JUN CCND1 HMGCR CASP3 NOS2 ASNS ACSL1 SOD2 GAMT ITGAM NAP1L1 GSR CYP3A5 CYP2B6 SLCO2B1 NUPR1 AKR1C2 IFNG IGFBP1 AKT1 CTNNB1
BCL2L1 BCL2 CYP3A4 AIFM1 NR1I2 CCL2 CDKN1B SLC22A7 CYP8B1 MT2A LDLR GSTM2 ALB MAPK3 PPARG CYP27A1 MAPK1 CD36 NFKBIA CYP24A1 GDF15 CLU MCL1 SLC10A1 MPO
SLC51B SLC12A3 HMGB1 PPARA ABCG2 FASN HSPA1A SLC3A2 SLC10A2 S100A9 MIF
